Organism: Candida dubliniensis CD36
Source: Gene Ontology annotations
Aspect: biological process
Evidence codes: IEA electronic annotation

Genes annotated directly (2):
- GPD1: acts upstream of or within, IEA
- GPD2 (Gpd2p): acts upstream of or within, IEA

GO term: glycerol-3-phosphate catabolic process
The chemical reactions and pathways resulting in the breakdown of glycerol-3-phosphate, a phosphoric monoester of glycerol.
Identifier: GO:0046168
Synonyms: glycerol-3-phosphate breakdown; glycerol-3-phosphate catabolism; glycerol-3-phosphate degradation
Parent terms: is a glycerol-3-phosphate metabolic process; is a organophosphate catabolic process; is a carbohydrate derivative catabolic process
